# cardiac atrium formation

Organism: Danio rerio
Source: Gene Ontology annotations
Aspect: biological process
Evidence codes: IMP mutant phenotype

The developmental process pertaining to the initial formation of a cardiac atrium from unspecified parts. A cardiac atrium receives blood from a vein and pumps it to a cardiac ventricle.

Genes annotated directly (1):
- mybpc3 (myosin binding protein C3): acts upstream of or within, IMP PMID:24047589

Identifier: GO:0003210
Parent terms: is a cardiac chamber formation; part of cardiac atrium morphogenesis
